Fbxo30
Mus musculus, miEAA, miRTarBase mature

microRNAs (4):
mmu-miR-876-5p mmu-miR-1199-5p mmu-miR-669d-5p mmu-miR-709
